# regulation of plasma membrane bounded cell projection organization

Organism: Mus musculus
Source: Gene Ontology annotations
Aspect: biological process
Further genes annotated only to more specific terms: 799
Evidence codes: IBA biological aspect of ancestor; IEA electronic annotation; IMP mutant phenotype; ISO sequence orthology

Any process that modulates the frequency, rate or extent of a process involved in the formation, arrangement of constituent parts, or disassembly of plasma membrane bounded cell projections.

Genes annotated directly (1):
- Trem2 (triggering receptor expressed on myeloid cells 2): involved in, IMP (occurs in brain; occurs in microglial cell) PMID:28483841; IMP PMID:30232263; IBA; IEA; 1 more

Genes annotated directly: involved in, IEA (7):
- Rapgef6 (Rap guanine nucleotide exchange factor (GEF) 6)
- Grin1 (glutamate receptor, ionotropic, NMDA1 (zeta 1))
- Mtor (mechanistic target of rapamycin kinase)
- Avil (advillin)
- Fat3 (FAT atypical cadherin 3)
- Stk26 (serine/threonine kinase 26)
- Vil1 (villin 1)

Identifier: GO:0120035
Parent terms: is a regulation of cell projection organization
Regulates: regulates plasma membrane bounded cell projection organization
Child terms with annotated genes: regulation of neuron projection development (583); regulation of microvillus organization (18); regulation of plasma membrane bounded cell projection assembly (244); regulation of lamellipodium organization (54); regulation of dendritic spine maintenance (19)
